Disease: eosinophilic gastroenteritis
Species: Homo sapiens
Database: Rat Genome Database disease ontology annotations
Identifier: DOID:4031
Synonyms: Eosinophilic enteritis; Eosinophilic Enteropathy; Eosinophilic gastroenteropathy
Parent terms: is a gastroenteritis; is a gastritis; is a Eosinophilia; is a Enteritis
Evidence codes: IAGP association of genotype and phenotype; IEP expression pattern

Genes annotated directly (6):
- IL5 (interleukin 5): IEP PMID:8608886
- OSMR (oncostatin M receptor): IAGP from ClinVar PMID:25741868
- AFG3L2 (AFG3 like matrix AAA peptidase subunit 2): IAGP from ClinVar PMID:25741868
- SIN3A (SIN3 transcription regulator family member A): IAGP from ClinVar
- CCL26 (C-C motif chemokine ligand 26): IEP PMID:25234644
- FGFR2 (fibroblast growth factor receptor 2): IAGP from ClinVar PMID:25741868
